Set: PMC3435504-msb201237-s2.xls-Supp Table 4a-NFYB NFYB
Species: Homo sapiens
Database: Enrichr library Rummagene transcription factors
Study: PMC3435504
Set type: gene sets mined from supplementary tables of open-access papers
Resource: https://rummagene.com/

Genes (211):
KIF14, DEK, TRIM9, PDIA4, CEP55, H2AX, CDV3, ATF4, HMGB2, TULP3, SOX4, RPA2, CENPA, BLM, USP39, POLA1, LRIG1, ASF1B, AASS, CAT, USP1, PRR11, PLIN3, TPX2, AGPAT5,
SETD5, NDE1, HNRNPUL1, CDCA4, HNRNPR, SOX2, DHX57, TACC3, HMG20A, PLK1, SPC25, RRN3P2, GPHRB, LMBR1L, GPHRA, WDR19, ESPL1, DHTKD1, GART, QTRT2, DDX5, GSTZ1, DOLPP1, TBCCD1, RPN2,
PRPF31, MANF, SLC33A1, LRIG2, PIK3R3, HNRNPA1, WDR5B, BPGM, JARID2, CDKN3, HDHD5, ZBTB20, MSX1, RRN3, CENPF, TAX1BP3, PSMC3IP, PIMREG, WDR3, RBM14-RBM4, ETAA1, UCP2, STC1, CKS1B, CLCC1,
EIF2AK3, AIMP2, RPS2, ATAD2, ZBTB5, E2F3, MEX3C, RECQL, DBI, SPCS3, BUD23, GAN, HMGB1, HNRNPA1L2, ARC, MLEC, ACTL6A, GTF2IRD1, OS9, RBM3, KPNA4, ZMYM2, MAML1, KIF20A, MBD3,
PSPH, SNRPA, HMGN1, CDC25A, LPL, HIF1A, RPS9, LMAN2L, SIX1, TK1, RPLP0P6, NCAPH, BAHD1, CKS2, PEDS1, INTS7, CDK5RAP3, NCAPD3, HMGB3, CEP57, SRSF2, EIF4A1, DCTN4, CENPM, MCM7,
TGFB1I1, PEDS1-UBE2V1, AMH, RPLP1, KCTD9, CDC6, PDGFRB, NFATC3, NAV2, PDIA3, EPHB1, XPO1, HK2, ORC6, H3-3A, HNRNPL, RPLP0, RFWD3, NANS, SUCO, TXNIP, SON, CTDSP2, PCNA, CCNB2,
ELAVL1, NEK2, COPZ1, OSBPL9, HDAC1, MAPRE1, GTF2B, NUCB2, HNRNPAB, SORT1, TOP2A, DTL, CCT6A, GTF2E1, GOLT1B, DUSP6, RACGAP1, MPZL1, MORC2, CDC23, PPFIA1, CCT7, CHEK2, UBE2C, KIF18B,
SPTSSA, LYPLA1, VASH2, GATAD2A, HNRNPA1L3, NT5DC2, NABP2, CNBP, B2M, THG1L, FZD2, POLR1E, LMAN2, H3-5, PRCP, RP2, RBM14, NSD2, KIF23, MIS12, NUP93, PAN2, E2F8, PSME2, ETF1,
HP1BP3, CCNG2, ZBTB10, RBM4, TNRC6B, H2AZ1, KANSL2, NPC2, CNN3, SMG9, PRPSAP2
